Organism: Mus musculus (genes given as human orthologs)
Source: Harmonizome dataset Allen Brain Atlas Adult Mouse Brain Tissue Gene Expression Profiles
Set type: tissue
Association: gene-tissue associations by differential expression of gene across tissues
Measurement: gene expression by in situ hybridization

High expression (263):
ZKSCAN2, OLR1, ASB12, ADAM32, LOC100129361, NRL, TAS2R46, CREB3L2, PAX8, IL17D, SPATA22, CACNA2D4, PCDHB2, KCNJ11, CBLIF, STK4, FUCA1, HOXA2, CAMTA1, LSP1, TCAF2, ING1, TYMS, CORO6, ITPR2,
F2RL2, SHC4, UGT2A3, CAPN7, TIMM17A, MGRN1, RGS10, DNTTIP2, NAT9, HOXB5, RBP3, OSBPL1A, AK8, TCIRG1, PIGQ, SLC25A40, PSMD7, KRT5, TSPO, HOXC4, H2AZ1, SHLD2, DNTTIP1, NOD1, PTPRC,
SPZ1, PAX7, TMEM208, UQCC6, HOXA5, STAB2, PKD1L3, NDUFS1, IDO1, ASPG, RNF4, URGCP, RNF157, UPP1, STAT5A, ATG14, ACBD3, SKA1, CTSB, LIAT1, MTUS2, GPX5, OR51T1, GALNT12, MMP2,
RAB32, PBRM1, ZBTB49, KCNA7, MVB12B, HOXB2, TSC1, CLN8, LIMK2, ASAH1, RNF168, ADAMTS5, MAT1A, TLR5, EBF3, CREB3L1, PPHLN1, DPP9, DMXL1, DEF6, ZNF518A, UBE2R2, EZH2, SLC6A16, MRPS6,
LRRC3C, TTC33, CTSK, CCDC174, GULP1, KIAA2013, ALMS1, SH2D1A, PLEKHN1, ARFGEF1, ERICH6, FOXD2, GFUS, ITGB1BP2, LRIG2, KCNJ1, LPCAT2, CNTD1, TMEM252, PHOX2B, CHRNB1, ITPKB, GHRH, VDAC1, PAIP1,
PTGFR, MRRF, TRIM60, MMRN2, GGN, TMCO5A, SHROOM2, NDUFA12, STPG3, CCDC42, SH2D4A, SIAH2, B2M, OR52J3, USP31, SLC34A2, MIGA1, CNTNAP1, RMDN3, PKN3, FASTKD1, ARHGEF6, TMEM181, PIGO, PROX2,
VAMP8, SP7, RPS4Y1, NCCRP1, ZNF605, ITGAX, TAAR9, FOLR1, CBY2, SALL3, OR13D1, PFKFB3, HOXC6, CYP2R1, TEFM, THOC7, TAF15, UBL3, ANGPTL6, ATP9A, HOXC5, BICDL1, LYZL6, ASXL2, DEPDC5,
LLGL1, GLIPR2, KMT2B, NT5DC1, SDR16C5, PTRHD1, CHID1, GEN1, ATXN2, TIMM9, CFDP1, PGAP3, PTPN7, TBCB, FBXO24, DHDDS, DELE1, ZBTB40, XIAP, GMNN, MPZ, LEPROTL1, E2F4, TSPYL4, RXFP4,
VWA5B2, ZAN, YWHAZ, ARHGAP9, BIN1, LAMB1, SUCNR1, NOL8, DNAJC18, PNPLA5, DYNLT2B, TCERG1L, ZNHIT1, DIPK1A, IL21R, MIDEAS, POGLUT1, TRPV6, KBTBD3, PYGO2, KIF2B, WDR41, MPP1, SUPT16H, SARS1,
ADAM7, MIER3, FOXI2, SEC16B, ACRBP, CALU, WDR44, MRPL10, SLC39A6, MYBL1, PRR32, SIPA1L2, SCRN2, TEN1, FLT4, TYW2, APOA5, PGP, NYNRIN, NEK4, CENPC, SACK1A, PRKCQ, PAIP2, FARSB,
DRAM2, AURKB, SIT1, RAD1, NRM, TTC9, CPEB3, ACOX2, GNE, GSC, ABCB8, CACNA1S, OR51S1

Low expression (344):
OPLAH, PELI1, PRSS45P, HBS1L, CCNB1, SELENOK, IKZF4, RFC3, TBC1D13, DYNC1LI1, ENOX1, FGF3, WWP2, EXOSC7, CCNB2, PRR12, RCHY1, SNTG2, SYDE2, ROPN1L, SETD4, WDR5, ATP11B, TXNDC11, LIX1,
LLGL2, NEDD8, BACE2, SLC15A2, EFCAB5, LIF, HSD17B10, MIS12, BORCS5, ARID1B, PTGER2, ERCC8, FGF16, OR9Q1, PLPPR5, SETDB2, GPS1, FCRLA, PECR, B3GALNT1, ATG13, SLC6A3, CYBB, NPEPPS, MTMR9,
CDC42EP2, AADAC, CORT, C11orf96, MATN4, RTL6, CYC1, TRAFD1, NEXN, FMO2, SPCS1, TRPS1, SSR3, GCNT1, UBE2A, STRC, XYLT2, PIK3C2G, GUF1, USP4, MCRIP1, CBFA2T3, P4HA1, DCAF12, SMPD4,
KANSL1, NRAP, RAB24, WIPF1, CRY2, EGFL7, TGFBR1, CRADD, NSF, NCK2, FAM180A, PM20D2, MID1, ZBTB2, RPL3L, DCSTAMP, POGLUT2, DDB2, CYP17A1, USE1, FANCI, PSMD3, AFM, RGS14, ZNF410,
SFXN2, TMBIM6, FLAD1, PTGS2, COMT, RNASEK, IFT38, DNAJB13, PUSL1, MTERF4, DHX30, APBA3, FBXO8, VMA22, RNF121, PTRH2, MACIR, DHFR, GMEB1, RTN4RL1, CNPY4, LRRTM4, TRIM47, MN1, IL2RA,
EIF2S1, TRMT10C, COG2, NR3C1, OR2T8, PPRC1, ZFP42, SUPT5H, MYOM3, ATAD1, SLC25A43, EEF1B2, TWSG1, FERRY3, TBCK, PLPP2, OR52I2, LMBR1, FERMT2, DYM, PEX3, NANOG, ALDH18A1, ADNP2, DCTN6,
LTF, ADAMTS15, ST6GAL2, MTFR1L, GNG4, SLC44A5, UBE2H, CLEC1B, TBC1D32, GBP5, GPR4, GPC4, TOMM6, FTSJ3, VPS26A, ONECUT2, ANGEL2, DCXR, ABHD16A, SAYSD1, CMSS1, GTF2A2, BCAT2, OR8D4, MAS1,
TRPT1, TXNRD2, RAG2, MFSD6L, VGLL2, BCL2L14, NME7, SELENOW, SOX9, ZNF286A, SCP2D1, RPGR, HERC1, SENP6, OR10P1, PKM, TMEM82, PRKCZ, MSL1, TMEM40, SFXN3, VANGL1, CINP, VPS52, TMEM204,
UPB1, VKORC1, DNAJC4, GPR50, PXDN, MTMR10, TNFRSF17, RAD54L, BARX2, DNAJB11, NXT1, ASGR2, F3, CA4, TMEM183A, PUM1, EMX2, CDHR2, ATR, CDPF1, DNAJA4, HOOK1, POLR1F, ERP44, HEY1,
SUCO, MICAL2, ZNF91, KISS1, MYNN, MACROH2A1, EIF5A, FGFBP3, RHOBTB2, ZDHHC4, ZNF648, FIS1, FBXW11, BTN1A1, SBDS, ZNF346, FCER1A, DOLPP1, TMEM121, SLTM, GALNT18, CPA3, RNASE2, STAT6, STAT5B,
HOMER2, KIF18A, KBTBD2, SLC25A42, RHCG, ANAPC4, AMACR, TAGAP, TMEM38A, EIF3M, TRMT44, OVCH2, LMBRD1, GTF2H1, TEDDM1, PUS10, MICAL1, GJB4, RPS21, ARCN1, TLR9, TMCO6, TVP23B, CSNK1E, AQP3,
MYPN, PDIA2, ADIPOQ, PANK1, TUBG2, GAMT, MAGT1, ILK, RTCB, FBXO45, MCM4, PRKRIP1, PLOD2, UBE2K, ORC5, TMEM54, CMKLR2, EXOSC10, BRDT, TNFSF4, ZBTB14, DAB1, GPR15, NEK7, TRIT1,
MYG1, AIRIM, LSM11, CYTH2, LRRC3B, SERINC4, TMEM161B, RCC1, PDCD6, SLC1A2, FANK1, POC1A, VIPR2, ERGIC1, ACAD10, BBS4, MED29, SLC38A7, USP16, CORO1A, ATXN7L1, YIPF5, LARS2, IL4, PDILT,
OR13C8, PIERCE2, ESYT2, STARD7, BEX1, GPX7, VTI1B, MND1, CRIPTO, TBC1D8, DERA, CCDC178, ACER3, UNC45A, SRPK3, MPO, CCNG1, STX5, PDE8B

Gene list: r8 part of spinal vestibular nucleus
